Cryptophthalmos
Homo sapiens, Enrichr library Rare Diseases AutoRIF ARCHS4 Predictions

Set type: genes associated with a disease
Resource: https://amp.pharm.mssm.edu/geneshot/

Genes (200):
ABL1, ACSS3, ADAMTS7, ADCY6, ADGRA2, ADGRA3, ADGRL2, AFDN, AFF4, AMOTL1, ARHGAP35, ARHGAP5, ARHGEF17, ARHGEF40, ARL5B, ASAP3, ATRN, BMPR2, CACHD1, CD276, CDC42BPB, CDH11, CECR2, CGNL1, CHD4,
CHST3, CKAP5, COL18A1, COL27A1, COL2A1, COL4A2, COL4A5, COL4A6, COL5A2, CTNNA1, CTNNB1, CTNND1, CYP11A1, CYP17A1, CYP21A2, DAB2IP, DAG1, DCHS1, DDR2, DENND2B, DLC1, DOCK1, DST, EFNB2, EPB41L2,
EPHB4, EVC, EXOC6B, EXTL3, FAT4, FBXL7, FERMT2, FGFR1, FKBP10, FMNL2, FREM2, FSTL1, FZD4, FZD7, GAS1, GATA6, GPC3, GPC6, GTF3C1, GYG2, HDLBP, HERC2, HS2ST1, HS6ST1, HUWE1,
IGF2BP1, IGF2BP2, IGF2BP3, IGSF3, INHA, IPO5, JCAD, KIRREL1, LAMA4, LAMB1, LAMB2, LAMC1, LAPTM4B, LGR4, LIFR, LLGL1, LRIG3, LRP1, LRP6, LRRN1, LSS, LYVE1, MDK, MEGF8, MIB1,
MMP15, MPDZ, MXRA7, MYH10, MYOCD, NAV2, NCKAP1, NDST1, NEO1, NES, NFATC4, NFE2L1, NID1, NID2, NINL, NOMO1, NR5A1, NRK, NT5DC2, NXN, NYNRIN, OBSL1, PALM2AKAP2, PANK3, PCDH7,
PDGFRA, PEG3, PIK3C2A, PKDCC, PLCG1, PRRC2B, PRTG, PTK7, PTPN13, PTPN14, PTPN21, PTPRG, PTPRK, PTPRM, PTPRS, PXDN, QPRT, RASSF8, RCOR2, ROBO1, ROR2, RYK, SALL1, SALL2, SASH1,
SCARB1, SELENON, SEMA6A, SEPTIN10, SEPTIN2, SERPINA5, SERPINF1, SERPINH1, SFRP1, SFRP2, SH3BP4, SH3PXD2A, SH3PXD2B, SLC12A4, SMARCA1, SMO, SNX33, SPARC, SPIN1, SPTBN1, SULT2A1, TBC1D16, TEAD1, TEAD2, TEAD3,
TENM3, TGFBR3, TJP1, TLN2, TMEM245, TMEM98, TRIM24, TRRAP, TSPAN9, TTYH3, UBFD1, USP22, VANGL2, WASF3, WDFY3, WWC2, YAP1, ZC3H7B, ZCCHC14, ZCCHC24, ZFYVE9, ZMYM3, ZNF219, ZNF532, ZNF704
